Relations of Homo sapiens ATF2 in MSigDB transcription factor motif sets, through Pathway Commons

ATF2 controls expression of ABCE1; ABHD16A; ABHD8; ABR; ADAM9; ADAP1; ADCY8; ADNP; ADNP2; ADRB2; AFF4; AGPAT1; AGPAT4; AHI1; AHNAK; AK3; AKIRIN1; AKTIP; ALB; ALS2; AMER2; AMY2A; ANAPC10; ANKRD40; ANO1.
ATF2 controls expression of AP1S2; AREG; ARHGAP44; ARID1B; ARIH1; ARL4D; ARRDC3; ATF3 [PMID 12833146, 19255142, 19822663]; ATG5; ATL2; ATP10D; ATP6V0C; AVPI1; B3GALT2; BABAM2; BCL11A; BCL2L13; BCL6; BIN1; BMT2; BNIP3L; BRAF; BSN; C11orf87; C1orf122.
ATF2 controls expression of C1orf35; CADM1; CALM1; CALM2; CALML3; CAMK2D; CAPS; CBX3; CBX8; CCN4; CCNA2 [PMID 9511728, 10777595, 12121977]; CCND2; CD2AP; CD40LG; CDC42; CDK2AP2; CDS1; CDX4; CEBPB; CELF2; CENPE; CFAP68; CHGB; CHIC2; CHMP1B.
ATF2 controls expression of CHPF; CLASP1; CLCN1; CLCN3; CLDN6; CLDN7; CLSTN1; CLSTN3; CMSS1; CMTR1; CNTF; CNTROB; COL15A1; CREB5; CREM; CRH; CRIM1; CRTAC1; CSDE1; CSNK1E; CSTF3; CTC1; CXCL16; CYLD; CYSTM1.
ATF2 controls expression of DAAM2; DACT1; DAGLA; DCTN1; DDX19A; DDX28; DDX3X; DDX51; DENND4A; DENND5A; DEPDC4; DGKI; DHX36; DIABLO; DIO2; DLST; DMD; DNAJC27; DNTTIP1; DPH3; DTL; DUS2; DUSP1 [PMID 17699753, 20702711]; EBF1; EEF2.
ATF2 controls expression of EGR1; EGR2; EGR3; EGR4; ELAVL1; ELAVL4; ELL2; ELOVL5; EP300; EPB41; EPHA2; EPN2; ERC1; ERF; ERGIC1; ERLIN1; ETV4; ETV5; ETV6; EYA1; FAM131A; FAM167A; FAM174A; FAM76A; FBXO3.
ATF2 controls expression of FBXW7; FGF13; FGF14; FGF6; FKRP; FLRT3; FLT1; FNBP1; FOS; FOSB; FOXD3; G3BP2; G6PC1; GABARAPL2; GABRR2; GAK; GEM; GJD2; GK; GLI1; GLOD4; GLYR1; GNAS; GNB4; GNG4.
ATF2 controls expression of GNL1; GPBP1; GPM6A; GPM6B; GPR171; GPR3; GRHL1; GRM3; GSTCD; GTF2A1; GTF3C1; H4C5; HAS1; HCRTR2; HDX; HERPUD1; HHEX; HHIP; HIVEP3; HNRNPA2B1; HOXA3; HOXB9; HOXC10; HOXD8; HRH3.
ATF2 controls expression of HS3ST2; HS3ST3A1; HS6ST2; HSP90AB1; HSPA9; ICA1; ID1; ID3; ID4; IKBKB; IKZF2; IL1RAPL1; IL34; IMPDH1; ING3; ING4; INO80; INPP4A; IP6K2; IRAK1; IRF2BP1; IRF2BPL; IRX4; IRX6; ITFG2.
ATF2 controls expression of JMJD1C; JOSD1; JUND; KCNA5; KCNC1; KCNF1; KCNK1; KCTD8; KICS2; KLF13; KLF9; KTN1; KYAT1; LAMP5; LARGE1; LCMT1; LDHA; LENG9; LETM2; LGR5; LINC00472; LMBRD1; LMCD1; LMO4; LRRTM3.
ATF2 controls expression of LTBP1; MACO1; MADD; MAF; MAFF; MAOA; MAP1LC3A; MAP2K3; MAP2K6; MAP3K13; MAPK10; MARCHF6; MBIP; MBNL1; MBNL2; MCAM; MCTP1; MECP2; MED12L; MID1IP1; MIR22HG; MITF; MKNK2; MLF2; MPP2.
ATF2 controls expression of MREG; MRGPRF; MRM3; MRPS18B; MRRF; MSX2; MYL6; MYRF; NAA60; NAP1L2; NAPA; NCALD; NCAM1; NDST3; NDUFA10; NDUFB2; NEGR1; NEUROD6; NF1; NFIL3; NFKBID; NOC4L; NOL4; NPTX1; NPTX2.
ATF2 controls expression of NR1D1; NR2E1; NREP; NRSN1; NUBPL; NUP214; NUP42; NUP98; OGDH; ORMDL2; OSBPL6; OSBPL9; OSR1; OTP; OXNAD1; PACRGL; PAFAH1B1; PALS1; PALS2; PAMR1; PARD6A; PCSK1; PCSK2; PDE4D; PDLIM3.
ATF2 controls expression of PDP1; PDXP; PEG3; PELI2; PER1; PER2; PFAS; PHACTR3; PHC1; PITX2; PKP4; PLCD3; PLEKHH3; PMEPA1; PNMA3; PNMA6A; PNPLA3; PNRC1; POGZ; PPARGC1A [PMID 10643692, 10713165, 12563009, 12808457, 15767263, 23201126 and 11 more]; PPIG; PPM1A; PPP1R10; PPP1R12C; PPP1R15A.
ATF2 controls expression of PPP2R2A; PRDM8; PRELID1; PREX2; PRKG1; PRNP; PRR3; PSENEN; PTGES3; PTHLH; PTPRU; RAB24; RAB25; RAB6A; RABL6; RAD51C; RAI1; RALGAPA1P1; RANBP2; RASL10B; RBBP8; RBKS; RBM18; RBMS2; RBP5.
ATF2 controls expression of RCAN1; RCC2; RCE1; RELB; RET; RGS6; RHOBTB2; RING1; RIPK4; RIPOR1; RNF145; RNF44; RNF5; RNF7; RPL23; RPL41; RPRD1A; RPS29; RPS6KA3; RPS6KA6; RUNDC3A; RUSC1; RUSC1-AS1; SARAF; SARNP.
ATF2 controls expression of SCAMP5; SCG2; SDHB; SEC14L3; SEC24C; SEMA4C; SENP2; SERPINE2; SETX; SEZ6L2; SGIP1; SH2B3; SIK1; SIK2; SLC18A2; SLC25A25; SLC31A1; SLC38A1; SLC38A2; SLC6A4; SLC6A5; SLC7A3; SMAD1; SMARCD1; SNAP25.
ATF2 controls expression of SP1; SPAG9; SPATA7; SPHK2; SPI1; SPRY4; SREBF2; SRSF1; SST; ST13; STAG1; STARD13; STAT3; STK35; SULF1; SULT4A1; SUMO1; SUV39H2; SYNCRIP; SYNGR3; SYT11; SYT6; TACR1; TAFA1; TAGLN3.
ATF2 controls expression of TAPT1; TAPT1-AS1; TBC1D32; TBX6; TCEAL9; TEX14; TFEB; TGIF2; TH [PMID 12196528]; THADA; THOC1; THRA; THRAP3; TIPRL; TLNRD1; TM2D2; TMEM147; TMEM175; TMEM256; TMEM39A; TMEM59L; TMUB2; TNFAIP1; TNFSF13; TNS2.
ATF2 controls expression of TOB1; TP53INP2; TPM4; TRAF4; TRAP1; TREX1; TRIB1; TRIM8; TRPC1; TSC22D1; TSC22D2; TSC22D3; TSHZ2; TSPAN7; TSPYL2; TUBB2B; U2AF1L4; UBAP1; UBE2H; UBQLN2; UBR5; UCN; UMPS; UNC5C; USP2.
ATF2 controls expression of USP48; VGF [PMID 1377233, 1570299, 1861162, 2017159, 2676516, 7595538 and 11 more]; VPS37B; WDR47; WDR48; WDR81; WEE1; WFDC3; WNT10A; WNT8B; YJU2B; YME1L1; YRDC; YTHDC2; YWHAG; YWHAZ; ZBTB11; ZBTB14; ZBTB21; ZBTB37; ZBTB7A; ZC3H10; ZDHHC5; ZFY; ZFYVE27.
ATF2 controls expression of ZFYVE9; ZHX2; ZIM2; ZMYM2; ZMYND15; ZNF184; ZNF335; ZNF367; ZNF576; ZNF593; ZNF638; ZNF687; ZNF711; ZSCAN20; ZZEF1.
ATF2 has its expression controlled by AHR; FOXF2; FOXO3; GFI1; MAZ; MTF1; PAX4; SP1; SREBF1; TCF3; ZEB1.